Ethanol Metabolism Production Of ROS By CYP2E1 WP4269
Homo sapiens, Enrichr library WikiPathway 2023 Human

Set type: genes taking part in a curated pathway
Resource: https://www.wikipathways.org/

Genes (9):
MAP2K1, MAFF, MAFG, SP1, MAFK, CYP2E1, MAPK8, NFE2L2, MAP2K2
